GO term: outer ear morphogenesis
Species: Macaca mulatta
Database: Gene Ontology annotations
Description: The process in which the anatomical structures of the outer ear are generated and organized. The outer ear is the part of the ear external to the tympanum (eardrum). It consists of a tube (the external auditory meatus) that directs sound waves on to the tympanum, and may also include the external pinna, which extends beyond the skull.
Identifier: GO:0042473
Parent terms: is a embryonic morphogenesis; part of ear morphogenesis
Aspect: biological process
Evidence codes: IEA electronic annotation

Genes annotated directly (2):
- HOXA1 (homeobox A1): involved in, IEA
- ZIC3 (Zic family member 3): involved in, IEA
